PMC10082806-42003 2023 4756 MOESM6 ESM.xlsx-AML2-TF-Target RUNX3
Homo sapiens, Enrichr library Rummagene transcription factors

Study: PMC10082806
Set type: gene sets mined from supplementary tables of open-access papers
Resource: https://rummagene.com/

Genes (66):
- AAK1 (AP2 associated kinase 1)
- ACTB (actin beta)
- ADA (adenosine deaminase)
- AKR1C1 (aldo-keto reductase family 1 member C1)
- AKR1C2 (aldo-keto reductase family 1 member C2)
- AKR1C3 (aldo-keto reductase family 1 member C3)
- AKR1C4 (aldo-keto reductase family 1 member C4)
- AKT1 (AKT serine/threonine kinase 1)
- AREG (amphiregulin)
- BRCA2 (BRCA2 DNA repair associated)
- BRIP1 (BRCA1 interacting DNA helicase 1)
- CANX (calnexin)
- COMT (catechol-O-methyltransferase)
- DCTD (dCMP deaminase)
- DNMT1 (DNA methyltransferase 1)
- FKBP1A (FKBP prolyl isomerase 1A)
- FKBP1C (FKBP prolyl isomerase family member 1C)
- FOXO3 (forkhead box O3)
- GABPA (GA binding protein transcription factor subunit alpha)
- GSN (gelsolin)
- H2AX (H2A.X variant histone)
- HIF1A (hypoxia inducible factor 1 subunit alpha)
- HSPA5 (heat shock protein family A (Hsp70) member 5)
- HSPA8 (heat shock protein family A (Hsp70) member 8)
- IGF1R (insulin like growth factor 1 receptor)
- ILK (integrin linked kinase)
- JUN (Jun proto-oncogene, AP-1 transcription factor subunit)
- KIT (KIT proto-oncogene, receptor tyrosine kinase)
- LYL1 (LYL1 basic helix-loop-helix family member)
- MAP3K1 (mitogen-activated protein kinase kinase kinase 1)
- MAP4 (microtubule associated protein 4)
- MDM2 (MDM2 proto-oncogene)
- MGMT (O-6-methylguanine-DNA methyltransferase)
- MIF (macrophage migration inhibitory factor)
- MSH2 (mutS homolog 2)
- MSH3 (mutS homolog 3)
- MSH6 (mutS homolog 6)
- NCAPG (non-SMC condensin I complex subunit G)
- NCOA3 (nuclear receptor coactivator 3)
- NCOR2 (nuclear receptor corepressor 2)
- NFKB1 (nuclear factor kappa B subunit 1)
- NFKBIA (NFKB inhibitor alpha)
- NRIP1 (nuclear receptor interacting protein 1)
- NUCLEOLIN (nucleolin multifunctional protein)
- PAK1 (p21 (RAC1) activated kinase 1)
- PARP1 (poly(ADP-ribose) polymerase 1)
- PDCD4 (programmed cell death 4)
- PIK3CG (phosphatidylinositol-4,5-bisphosphate 3-kinase catalytic subunit gamma)
- PRKDC (protein kinase, DNA-activated, catalytic subunit)
- PRTN3 (proteinase 3)
- PTPN1 (protein tyrosine phosphatase non-receptor type 1)
- RALBP1 (ralA binding protein 1)
- RB1 (RB transcriptional corepressor 1)
- RBBP8 (RB binding protein 8, endonuclease)
- REL (REL proto-oncogene, NF-kB subunit)
- S100A4 (S100 calcium binding protein A4)
- SFPQ (splicing factor proline and glutamine rich)
- SOS1 (SOS Ras/Rac guanine nucleotide exchange factor 1)
- STAT1 (signal transducer and activator of transcription 1)
- TGFB1 (transforming growth factor beta 1)
- TIMP1 (TIMP metallopeptidase inhibitor 1)
- TOP2A (DNA topoisomerase II alpha)
- TSC22D1 (TSC22 domain family member 1)
- TSC22D3 (TSC22 domain family member 3)
- TSG101 (tumor susceptibility 101)
- TXNRD1 (thioredoxin reductase 1)
